# regulation of calcium-mediated signaling (GO:0050848)

Organism: Rattus norvegicus
Source: miEAA, GO Annotations indirect mature

microRNAs (1):
rno-miR-1-3p
